ADCY9
Homo sapiens, Harmonizome dataset Pathway Commons Protein-Protein Interactions

adenylate cyclase 9. Adenylate cyclase is a membrane bound enzyme that catalyses the formation of cyclic AMP from ATP. It is regulated by a family of G protein-coupled receptors, protein kinases, and calcium. The type 9 adenylyl cyclase is a widely distributed adenylyl cyclase, and it is stimulated by beta-adrenergic receptor activation but is insensitive to forskolin, calcium, and somatostatin. [provided by RefSeq, Jul 2008] (NCBI Entrez Gene Database, 115)

Link: http://www.ncbi.nlm.nih.gov/gene/115
Set type: interacting protein
Association: protein-protein associations from low-throughput or high-throughput protein-protein interaction data
Measurement: association by data aggregation

Genes (27):
AKAP5, EDN1, EDNRA, GNAI1, GNAI2, GNAI3, GNAL, GNAO1, GNAS, GNAZ, HCN1, HCN2, HCN3, HCN4, IQGAP1, NRF1, PRKACA, PRKACB, PRKACG, PRKAR1A, PRKAR1B, PRKAR2A, PRKAR2B, PRKCE, RAPGEF3,
RAPGEF4, UBC
